ATPase-coupled intramembrane lipid carrier activity
Xenopus laevis, Gene Ontology annotations

Catalysis of the movement of lipids from one membrane leaflet to the other, driven by ATP hydrolysis. This includes flippases and floppases.

Identifier: GO:0140326
Parent terms: is a intramembrane lipid carrier activity; is a ATP-dependent activity
Child terms with annotated genes: flippase activity (6)
Aspect: molecular function
Evidence codes: IEA electronic annotation

Genes annotated directly: enables, IEA (16):
atp10b.L, abca1.S, atp11a.S, atp8b4.S, abca4.L, atp9b.L, atp8b3.L, atp8b1.S, atp11c.S, atp8a1.L, atp11b.L, atp10a.L, atp11a.L, atp8a1.S, atp8b4.L, atp11c.L
